GOCC_COMPLEMENT_COMPONENT_C1_COMPLEX
Mus musculus, MSigDB 2026.2.Mm, GO cellular component

complement component C1 complex

Exact source: GO:0005602

Members (7):
- C1qa (complement component 1, q subcomponent, alpha polypeptide)
- C1qb (complement component 1, q subcomponent, beta polypeptide)
- C1qc (complement component 1, q subcomponent, C chain)
- C1ra (complement component 1, r subcomponent A)
- C1rb (complement component 1, r subcomponent B)
- C1s1 (complement component 1, s subcomponent 1)
- C1s2 (complement component 1, s subcomponent 2)
